Set: PLEC
Species: Homo sapiens
Database: Harmonizome dataset Pathway Commons Protein-Protein Interactions
Description: plectin. Plectin is a prominent member of an important family of structurally and in part functionally related proteins, termed plakins or cytolinkers, that are capable of interlinking different elements of the cytoskeleton. Plakins, with their multi-domain structure and enormous size, not only play crucial roles in maintaining cell and tissue integrity and orchestrating dynamic changes in cytoarchitecture and cell shape, but also serve as scaffolding platforms for the assembly, positioning, and regulation of signaling complexes (reviewed in PMID: 9701547, 11854008, and 17499243). Plectin is expressed as several protein isoforms in a wide range of cell types and tissues from a single gene located on chromosome 8 in humans (PMID: 8633055, 8698233). Until 2010, this locus was named plectin 1 (symbol PLEC1 in human; Plec1 in mouse and rat) and the gene product had been referred to as "hemidesmosomal protein 1" or "plectin 1, intermediate filament binding 500kDa". These names were superseded by plectin. The plectin gene locus in mouse on chromosome 15 has been analyzed in detail (PMID: 10556294, 14559777), revealing a genomic exon-intron organization with well over 40 exons spanning over 62 kb and an unusual 5' transcript complexity of plectin isoforms. Eleven exons (1-1j) have been identified that alternatively splice directly into a common exon 2 which is the first exon to encode plectin's highly conserved actin binding domain (ABD). Three additional exons (-1, 0a, and 0) splice into an alternative first coding exon (1c), and two additional exons (2alpha and 3alpha) are optionally spliced within the exons encoding the acting binding domain (exons 2-8). Analysis of the human locus has identified eight of the eleven alternative 5' exons found in mouse and rat (PMID: 14672974); exons 1i, 1j and 1h have not been confirmed in human. Furthermore, isoforms lacking the central rod domain encoded by exon 31 have been detected in mouse (PMID:10556294), rat (PMID: 9177781), and human (PMID: 11441066, 10780662, 20052759). The short alternative amino-terminal sequences encoded by the different first exons direct the targeting of the various isoforms to distinct subcellular locations (PMID: 14559777). As the expression of specific plectin isoforms was found to be dependent on cell type (tissue) and stage of development (PMID: 10556294, 12542521, 17389230) it appears that each cell type (tissue) contains a unique set (proportion and composition) of plectin isoforms, as if custom-made for specific requirements of the particular cells. Concordantly, individual isoforms were found to carry out distinct and specific functions (PMID: 14559777, 12542521, 18541706). In 1996, a number of groups reported that patients suffering from epidermolysis bullosa simplex with muscular dystrophy (EBS-MD) lacked plectin expression in skin and muscle tissues due to defects in the plectin gene (PMID: 8698233, 8941634, 8636409, 8894687, 8696340). Two other subtypes of plectin-related EBS have been described: EBS-pyloric atresia (PA) and EBS-Ogna. For reviews of plectin-related diseases see PMID: 15810881, 19945614. Mutations in the plectin gene related to human diseases should be named based on the position in NM_000445 (variant 1, isoform 1c), unless the mutation is located within one of the other alternative first exons, in which case the position in the respective Reference Sequence should be used. [provided by RefSeq, Aug 2011] (NCBI Entrez Gene Database, 5339)
Link: http://www.ncbi.nlm.nih.gov/gene/5339
Set type: interacting protein
Association: protein-protein associations from low-throughput or high-throughput protein-protein interaction data
Measurement: association by data aggregation

Genes (2304):
MED4, ACTG2, PSMB6, MARS1, ANKHD1, NAP1L1, MUC13, BUB1B, FLNB, PPIH, DIP2B, N4BP3, DLD, PTBP1, HERC2, AIMP1, CAPZA2, ANP32B, CHMP2A, HSPE1, SNX3, SARNP, ARG1, PPIL1, GPS2,
EEF1B2, SUPT5H, SLC2A1, PRKAA2, TUBB4B, MICU2, ARHGAP35, RPN2, MAP2K7, SPR, GLG1, RPS7, ERGIC3, VAPA, ZMAT5, RAE1, ADD3, CAMK2G, COX11, ATP5F1A, TFG, KPNA1, ATG3, MACROH2A1, LZTS2,
YTHDF2, SENP3, COG4, KRT9, GOLGB1, USE1, RPL12, RANGAP1, GET4, PLAA, STBD1, SYNE2, GPT2, KRT77, PIP, ILF2, KYAT3, BRD7, SLIRP, EXOC8, AARS1, SHMT1, CLASP1, MYO7B, HNRNPA1,
TOMM70, PHF5A, ATP6V1C1, PFN2, SYNE1, MYOF, KCTD13, RAB17, UBE2S, SF3A1, KIF5B, GGH, SSR4, NOP14, ZNF207, BOLA2, GLRX3, EIF2B2, PRPF40A, SRSF6, TP53, SMC3, YARS1, MAPKAPK3, YAE1,
ORC3, EPS8L3, UBQLN1, ANXA1, RPL32, KLHL12, SEPTIN9, RAC1, POLR2I, VPS35, CSTF3, PARVB, CDC37, TAF12, RBMS1, CNN2, RPS15A, TIMM50, ARHGEF17, PSMA2, RABL6, HNRNPC, KANSL1, MTREX, CHLSN,
VPS36, CLASP2, RPS6KA5, CALML5, HBG1, MRPS35, LYAR, PCF11, CAMK2D, HCFC1, COL8A1, ERGIC1, CUL9, CAMSAP3, HMMR, SFT2D3, ECI2, DYNC1I2, ST6GAL2, CTTN, DIAPH3, RHOG, YTHDC2, LONP1, RSRC2,
RBX1, ACIN1, SMARCC1, PDCD10, CLTCL1, SMARCAD1, VPS33A, BMI1, TRIM28, TRMT112, ABHD10, STMN1, DHX9, RXRB, PLCB3, PTGFRN, CTSA, VAPB, HSP90AA2P, RPL13, SACS, HNRNPA1L2, SHC1, GAPDH, EPRS1,
ACTG1, NUF2, SF3B2, RHOA, RBM19, PAK4, MYO1B, CLP1, VTI1A, WASHC2C, INTS3, LGALS3BP, KIFC1, EMD, EIF2B5, PRMT5, KIF21A, PRDX2, BIN1, GRWD1, PIM1, S100A11, CBR3, DDX20, TOM1,
PFKP, ZFYVE1, SNRPA, APOBEC3B, PSMC5, RAD17, CBL, DHX16, EGFR, LGALS1, STAM, RBM45, RBM17, CRKL, CBR1, IGF2BP2, JCAD, EXOC7, SAFB2, ACTA2, RPLP0, RBBP5, BANF1, EPHA2, IARS1,
AHNAK, HEATR1, DOCK2, EIF3C, SOS1, XRCC5, RHOC, OXSR1, RTN3, PSMD12, PNP, WASHC3, IPO9, XPC, PTPN11, HSPA7, PTGES2, SAR1A, SELENBP1, VPS33B, ARF5, FARSB, ABCF1, ELF2, PRKAB2,
KHDRBS1, ATP6V1G1, ACAT1, SERPINB12, DDR1, DDX1, RECQL, KRT1, RBBP6, DHX15, IGF2BP3, RPL3, GFPT1, ACTL6A, SNAPC4, PRKACA, STX3, H1-2, S100A7, VIPAS39, EZH2, U2AF2, SRSF3, CAVIN1, ABCE1,
FBXO22, XPO7, LSM7, ALDH3A2, SLTM, SNX1, URGCP, GTPBP10, GPRC5A, FIP1L1, ZWINT, KRT75, LENG9, MRM1, SSUH2, EPPK1, RPL6, SAR1B, NUCLEOLIN, EIF3D, ARPC5, MCM6, CD2AP, RAB9A, ARID1A,
ADGRV1, ATG4B, RMND1, HLA-C, GMFB, RBM34, NBR1, HNRNPUL2, POLR2B, MDH2, ZNF638, UCHL3, NAPG, SNU13, PFN1, DSG1, ASAH1, TJP1, TRAP1, CSE1L, ZFPL1, ERCC6L, PSME3, RPL11, TNPO1,
RPS8, NUFIP2, HSPA6, PSPC1, SDAD1, GOLPH3, TNFAIP8, STX5, TMLHE, RHOB, RAB11A, CALM1, ZNF326, RIF1, TFRC, TRAPPC3, SNRPC, PRPF31, GOLGA2, MATR3, ACOT11, SERPINB4, AIFM1, DST, USP8,
SPTAN1, MET, GNB3, RNF17, GSPT1, VPS29, FMR1, CYCS, BUB3, RAB43, PTPN1, PLS3, SNX13, ANK2, DDX46, SF3B5, SRSF2, HNRNPDL, MYO3B, MVP, PYCR1, SIK2, DDX51, GBF1, CFL1,
PITPNA, RPL14, MED12L, RPL7A, UTRN, GTPBP1, SCIN, NOL8, PNO1, SH3GL2, PFDN2, ARHGEF10L, CD81, UBAP2L, PPP1R10, DNAJC13, DOCK1, SMARCB1, MYBBP1A, SCAF8, ASPSCR1, EMILIN3, RABAC1, XPO6, TRMT61A,
KIF11, PSMC2, BUD31, APRT, RARS2, PCBP2, CCT4, SMN2, ANKRD17, USP48, CCAR1, SNRNP48, CDK2, ZC3HC1, ABCF3, HBS1L, ARPC1A, RB1CC1, GTF2B, RPL30, SEPTIN7, POLR2C, SRRM1, DOCK5, CADPS2,
SLC2A3, RAVER1, APOE, DPF2, DDX3Y, NUP205, HACD3, AHSA1, DDX21, ATP6V1E1, CHERP, KLC2, RCC2, GYS1, G3BP2, SACK1H, HSPA1B, MYO1D, SERPINH1, PIK3C2B, NOLC1, NDUFS3, POGZ, UBQLN2, NR2F2,
HNRNPM, GOPC, PTBP2, HSPH1, CASP10, PPA1, SYMPK, PUM1, RPL27, PKN1, TWNK, MAP1A, MTHFD1, VSNL1, ATP1A1, TRIM21, PAFAH1B3, CPT1A, RNPC3, COXFA4, RPS12, MYO18A, USP39, CHD4, S100A9,
GET3, SQSTM1, SRSF7, PPIG, CSTA, VPS4B, SFI1, HSPA4L, PEF1, EPS8L2, KRT15, PTCD3, MRPS2, LYN, HEBP1, PPP1CC, NAPA, SF3A3, CSNK1A1, RBMXL2, LGALS4, STX18, FUBP1, SIK3, PPM1A,
NUP210, TSLIG3B, TFB2M, SART3, AIMP2, ARF4, SEC61B, EEF1G, RPS13, CCT3, LRRFIP2, HNRNPU, KNL1, PPP5C, SPEN, RAB14, SOX15, ANXA11, TTLL12, MIDEAS, GANAB, THOC2, TPM1, KRT13, EIF3E,
ATP6V0C, HSPA12A, BCKDHA, ACADM, HSPA8, ITGA3, VBP1, MYL6B, LAS1L, ANXA5, RRP36, EPN1, TP53BP2, PRMT1, NAA15, EXOC2, MRPL39, ETF1, NUDT1, NOP2, SNRNP40, KRT14, TAP1, UBA5, CLPB,
TECR, FSCN1, DNAJC10, SDHB, PSMB5, GSDME, HRNR, DBN1, TBC1D4, UBE2N, MAGEE2, RSL1D1, DDX27, FASTKD2, RPL10, PPP2R1B, GLYR1, VPS37B, AKR7A2, CHD3, RALY, OSBPL8, TAOK1, EPB41L2, C18orf32,
TMED10, CPNE1, ANXA2, LMNB1, UACA, LPCAT2, ARCN1, DDX5, RAD50, NIPBL, RGS7, CDC14A, XRCC6, RPN1, PRRC1, ZC3HAV1, UPF1, NF1, HNRNPA0, EIF4G2, SRRM2, ABLIM1, POLR3D, GVINP1, XPO4,
BCLAF1, BCAP29, RFC2, HNRNPL, ANAPC7, KRT71, C1QBP, SCAP, KIF27, CD59, COPA, CPSF2, CTPS1, WAPL, SLC2A14, PSMA4, NR2F6, RAB21, MYH2, COPS5, NRAS, RRBP1, PBRM1, CNOT12, CLTA,
AP2M1, SF3B3, LETM2, SREK1, DAZAP1, PES1, UBD, RPL37A, ABLIM3, WDR5, CANX, RBM14, MRPS27, PRRC2C, CDC73, BRD2, PURA, YES1, VPS26A, GPC6, KRT73, RPTN, JAK1, ARPC3, FHOD1,
PRKCSH, ADRM1, TMED2, NUSAP1, RSU1, BLOC1S6, BLOC1S5, EIF3K, LYZ, HMGA1, RPL4, AGO1, GPA33, DNM2, SNRPD1, MARK1, BUD23, PSMD4, LDHB, RAB10, NCAPH, PDS5B, HBZ, POLR2D, RAB5C,
POLR1A, INTS13, RCOR1, CSDE1, SNRPG, IMPDH2, EEF1A1, CD63, EPB41L3, RPL23, NFIC, CASP8, TFAP2A, MYL4, HNRNPUL1, TRIM24, CNOT10, GAA, LRRC40, RASSF5, KCTD10, TUBB3, CDK17, DDX23, TUBB2A,
IGF2BP1, CCND1, CKAP5, NIP7, AQR, NOP53, EPDR1, TEX15, TSG101, CLINT1, RPRD1B, ATP1B3, APBB1IP, ADAM10, SNRPA1, EWSR1, DDX19A, PPP2R1A, CAPRIN1, PIK3R4, KCNH2, TXN, G3BP1, FGFBP1, APC,
TOMM34, PPP1R12A, SRP68, PRPF6, EPS15, CPSF6, KRT16, THOC1, TCERG1, YBX1, EIF3G, STRAP, CYP2C8, HSPD1, ARPC2, SARS2, CD44, DSC2, PSMD9, TDRD5, LGALS7B, PLOD1, ENO2, SRP19, COBLL1,
STEAP3, YWHAE, YY1, AGFG1, WDR43, DYNC1LI1, TUBA3E, FNIP1, SMC2, LAMB2, EIF2B4, CDC27, TWF1, ALDH18A1, TRIP13, SLC16A1, HIC2, TRIM25, RALA, RPS3, KRT24, DAPK3, EIF2B3, SPTBN1, SEC31A,
MRTO4, HERC1, ADAMTSL4, GABARAP, TKFC, LARP7, RPP38, CCNT1, AKT1, IPO5, PDPK1, CCDC50, UBE2NL, RPL10L, POLR3E, WNK1, SRPX, DNMT1, PITPNB, EIF3L, SRSF10, ARF1, PRPH, TUBGCP3, COPB2,
ACO2, UCHL5, PDLIM7, EIF3B, IFRD1, CDK1, ACTN4, RPL29, TCEAL2, TSC22D1, KRT3, BCCIP, ITGA2, CTSD, TAP2, GULP1, FAM110B, CDK12, SCAMP1, GNAI1, TTN, IQGAP3, LAD1, CHD8, MKI67,
RBMX, MAPK1, XPO5, DLAT, INTS6, ERI2, VPS16, YBX3, HSPA9, LAMP1, TUBGCP4, RACK1, RHEB, CHMP1B, SEC23B, RAB11B, PFKL, PCMTD2, CHD7, YWHAQ, RPLP1, LRRC59, PDIA4, SMAD4, JUP,
AGO2, S100A16, RPL8, ZCCHC8, AGL, EIF4A1, F7, HSPB1, OTUD4, YLPM1, H2BC9, OSBPL10, KRT8, BZW1, RPL18A, HLA-H, KRT7, BID, IGKV1-5, NR2C2, CHD1L, CSTB, DOCK8, ATRX, PLRG1,
CHP1, MAPK7, PFKM, GTF3C5, MAP4, NUP188, CYP4Z2P, TRRAP, BAG4, PIK3R2, ARHGEF2, RPL36AL, AFDN, SETD3, NELFB, ENKD1, NUP214, SMARCC2, CCT8, RBM3, TARDBP, MOGS, SMAD2, PDIA6, ANLN,
MBD3, ANXA3, TBKBP1, LIMS1, SMARCA2, NACC1, PRDX4, CKAP4, KIDINS220, DDX50, FAM120A, RAB33B, SPECC1, RAB6A, HTT, NSMAF, ACTN1, NUDT21, PSMB1, C19orf53, TNK1, KRT76, BBS9, QKI, AP2B1,
BCAP31, RAI14, ATAD3B, MED1, GNA11, AKT1S1, RASL11A, EEF1A2, IDS, HOOK1, RPL26, KPNA2, ZNF185, WDR18, KBTBD6, UNC93B1, PSMC4, TUBB4A, LRRK2, TUBGCP2, NCOA7, CAPZA1, EIF3F, MRPS14, RAC2,
FTSJ3, CSTF2, FLCN, VAMP3, TXLNA, PUM2, CALCOCO2, GOSR2, TMED9, ZC3H18, BMP2K, PSMD6, RFX1, PSMD3, LDLRAP1, FYCO1, WASL, NELFCD, GMPS, CPSF3, SSB, GP1BB, PIK3R1, CRNN, SNRPB2,
EIF4G1, SNRPD3, ZC3H15, RBM10, RPS20, S100A6, EXOC1, STAG2, APOB, PCNT, H1-3, PDCD6, SUB1, TRIM29, BCL7C, NEURL4, KRT19, MYO1A, PPIL4, DMAP1, UNC45A, AP3S1, BZW2, RPL21, COMMD5,
NQO2, EIF2S2, PAICS, ERLIN2, KTI12, STOML2, NIF3L1, MYO1C, KIF20B, LIMA1, AP1G1, USP24, ITGB5, AP2A1, TMOD3, CDC23, CNOT3, FEN1, SACK1D, DAP3, SPATS2L, BAZ1A, RCBTB1, RPS19, IK,
UHRF1, MORF4L2, CHCHD1, EED, RAD18, MRPS28, RBM27, DCD, GOLIM4, SUPV3L1, CHMP1A, KPNB1, KLHL40, SRP72, RBM26, COLGALT1, PPFIA1, XPO1, DARS2, GATAD2B, MLH1, RAB5A, CROCC, ENPP1, PIMREG,
SET, MARK4, PGK1, UBTF, GSTM1, MRPS34, RPL35, ATP6V1B2, TMPO, FBL, FASN, INA, APBA2, C11ORF48, TMEM160, TIAL1, MARCKSL1, NARF, SRSF1, BAG3, AIDA, ULK3, HNRNPF, MYO15B, UBL5,
RPL10A, PWP1, RPS16, ATR, FLG, KEAP1, CALR, DDB1, NUP88, ILKAP, BECN1, RPL22, GSN, DCTN2, RPS14, PLXNB2, KRT10, ORC2, RPS6KA1, PDS5A, GTF2I, STK4, NSUN4, AAK1, SNRPD2,
SNUPN, SUMO2, RPS29, DNAJA1, PCBD1, RUVBL2, GTPBP4, EIF5A2, HMGB1, PRPF8, PRCC, RPL28, VPS4A, TBK1, FOXK1, MARK3, YEATS4, KCTD12, RIGI, DNAJC7, SYNPO, MACF1, RGPD6, FLNA, DTYMK,
CPAP, KTN1, DUSP3, PRKDC, LRCH4, LIG3, SPECC1L, SGPL1, LRWD1, PI4KA, MRPL11, ARHGEF1, HNRNPH1, VAMP7, ILK, RAB2A, TOX4, WASF2, AFG2B, TOP2A, ILF3, MRPS9, PAK1, LARP4, PPP1CA,
PPP1R3B, TLN1, SF3B4, HSPA4, POLDIP3, CCT2, RCN2, LYPLA1, PLK1, RPL31, HSD17B10, IQCB1, ELAVL1, CWC15, RABL3, DYNC1H1, SLC25A5, DEPDC7, HDLBP, STX12, SIPA1L1, PRDX6, MARK2, ATP2A2, HNRNPH2,
CLDN3, RIOK1, RBBP4, ACACA, SLC25A6, S100A8, PDHA1, HNRNPR, CPSF7, RPS3A, OGT, GNAI3, GNAS, KIF2A, FN1, MDN1, RPS27, FERMT1, MMP2, PRKAB1, ISG15, INTS1, ANP32A, HNRNPAB, QPCT,
PKP2, GYG1, FRG1, DSP, SCFD1, IGHM, HLTF, S100A10, SNRNP200, PSMC3, YTHDF3, RRP12, ACTR2, SNX5, TFAM, RHOT1, U2SURP, DARS1, SRSF11, VPS51, STAMBPL1, ATP5F1C, GRB2, MSH2, STAB1,
IGHG1, CDC45, TNRC6B, MIF, DDX54, SLC25A13, NSF, GSK3B, NDUFS2, RPS9, SSRP1, HLA-B, TPM2, SNAPIN, GOSR1, PHGDH, HSD17B4, MYO6, PRPF3, RFC4, VPS13D, VRK1, PSEN1, RPS26, RAB19,
PTTG1IP, PRPF4, DIS3, CAB39, ACP1, SYNCRIP, STK10, SIN3A, SRI, ADNP, ARAP1, LSM14A, ARL1, GTF3C1, RAB1A, AZI2, PSMD7, CDK9, ARFIP1, PARP4, CSTF1, ACLY, STX4, CBLB, PLA2G4A,
HSP90B1, NTPCR, MBNL1, PABPN1, TF, RPS25, SLC25A33, SDF4, MRPL19, HNRNPA2B1, TYMS, ACTBL2, PPP2CA, MAPKAPK2, TARS1, WASHC2A, CDC5L, MTOR, NUP107, AP2A2, RPL36A, PTBP3, IFIT5, PLEKHA2, UBR4,
GNAI2, FERMT3, IQSEC1, CHTF18, TMTC2, MTDH, KRT6A, ATP6V1C2, AHCY, CAPN1, DBR1, CAPZB, DKC1, RIMS1, NUP155, POLE, TRMT61B, RRP1B, CCT5, COPB1, FKBP4, CASK, CDC16, ABR, KHSRP,
AGRN, SUN2, MAPK8IP3, CAPG, MAP3K11, DIMT1, MAGOH, BAZ1B, RAP1A, YWHAB, CBX3, TMEM33, RABEP1, DIAPH1, CAPNS1, LARP1, LSR, CCT7, MAD2L1, TGM1, CDIPT, EPCAM, SUPT16H, CSNK2A2, STAT5B,
GPC4, ITPK1, TCP1, EML4, TMX1, TPM3, ERCC1, MAP2K2, ETV6, MCM5, WDR36, FLOT1, RAB7A, ZBTB7C, ARHGAP8, TTC7A, HSP90AB2P, SF1, MACROD1, PSMD13, KIF2C, RANBP2, STARD10, EHHADH, ATP5F1B,
SNPH, TAGLN2, TRMT6, GTF3C2, YBEY, COPS6, PSMD2, SRPK1, ECPAS, OLA1, EIF2D, CORO1B, TNFAIP1, NSUN5, ATP6V0D1, ATP5MG, MYH9, RPL15, LYPLA2, RBM4, RPS6, KRT6B, PSMA1, HNRNPK, RAP1GDS1,
SNX4, IFI16, FUS, SLC25A4, RFX5, FCSK, RSF1, MAPRE1, PLEKHA5, RAB12, H3C2, FXR1, GNB1L, CCDC88C, PSMA6, MRPS31, PLS1, EEF1D, EXOSC10, RNF2, ELOB, RBM7, WDR77, YWHAZ, TAF15,
EIF4E, WIZ, MED16, SEC22B, NIPSNAP1, HNRNPD, OSBP, EXOSC5, PCBP1, MARVELD2, PSMB2, ATM, ALDH2, PTGES3, NFKB2, KIFBP, HDAC2, NCAPG, DRG1, STK24, MEMO1, MYL6, EIF4B, ERLIN1, NEK9,
GSTM3, KMT2D, NRBP1, HELLS, FYTTD1, STT3B, CSK, SNX14, KRT4, LUZP1, POLD1, DDX17, POLR1C, DNAJB1, RDX, PARVA, LSM2, ATP5PB, CAMKK2, CTNNB1, SYTL4, DSTN, PTP4A1, BET1, IMMT,
MRPS18C, PPP2R2A, MAP1B, H1-1, STXBP2, LMNB2, RBM39, ELP1, MAP2K3, LRRC57, PICALM, NSUN2, NDUFS1, GAK, NCAPD2, VIM, BYSL, CUL1, NCOR2, GPI, H1-4, PLIN3, VPS28, HDAC1, WDR33,
GEMIN4, SERPINB13, RPL17, LLGL1, MRPS23, AXIN1, GRIPAP1, PRKCI, RFC3, DCTN1, PKM, EHMT1, XIRP1, EXOSC6, GTF3C4, STOM, NQO1, PMVK, ITGB4, GRIA4, ENAH, FNTA, SEL1L, LAGE3, AGR2,
CST4, PKP3, PHB2, MORF4L1, SRRT, DTX3L, NUP153, SRSF4, EIF2S3, VCAM1, PPT1, RPS6KA4, ROCK2, PDCD6IP, PSTPIP2, MPRIP, NUAK1, COPE, PPP4R3A, EMG1, RPL36, VARS1, GEMIN6, H3-4, IGHG2,
GFAP, SAMHD1, SUGT1, PCMT1, VDAC1, NRG1, STK33, TCF20, SF3A2, SND1, ECH1, RPS4X, UBE2Q1, RO60, EIF2S1, INTS12, GSTP1, WDR45B, RPSA, CDK5, DIDO1, CDC42, RAN, MYH10, CEP78,
H4C6, INTS8, HADHB, UBB, APEX1, ETS1, STAT3, EIF4A3, VCP, SRP14, ACTB, SMARCE1, HK2, SFPQ, CPSF4, MAP1LC3B, TAF5L, TPR, UMPS, WRNIP1, ARGLU1, PLEKHA7, DNMBP, SRP54, PRKAA1,
BLM, SGK3, NSMCE3, RPS18, MIOS, SLC25A3, KRT82, GDI2, SNTB2, SMARCD1, TSGA10, ARFGEF2, BLVRB, PAWR, NOP56, TOP1, DYNLL2, MAPK8, ENO1, AP3B1, PARS2, ZNG1B, DDX39A, RINT1, DGAT2L7P,
RING1, PHB1, PRKAR2A, RPS6KA3, LRP10, STK3, EXOSC4, SCYL2, LASP1, PRKAG1, USP9X, DDOST, DYRK1B, KDM1A, HTRA1, IQGAP1, WBP2, PSMA5, MPP2, LRRC47, PNN, USP20, PPM1D, MYL12A, POLR2E,
TUBB1, RTRAF, LRRC1, ATAD3A, RARS1, RAB35, KLC4, TGM3, CAMSAP2, XPNPEP3, MAPK3, AGK, MAP2, NBN, LMNA, HIP1R, EXOC5, TPX2, SVIL, LMO7, HIP1, ALB, MRPS7, UCK2, MX1,
PIN1, CIRBP, ESR1, PRKCA, TRIM33, RPS28, RPL7, IQGAP2, NEXN, RAB15, ATG7, BRD4, KRT18, VCL, BUB1, FER, SLC25A11, NEFM, RPL19, RPS5, ACTC1, SEPTIN2, DYNC1LI2, YWHAH, WASHC4,
ATP6V1H, H2BC21, UBC, NOA1, SCN3A, SP1, SMARCA4, PLEKHF2, UBL4A, ACTR1A, CTSH, MICU1, ZYX, DNM1L, SAFB, EFTUD2, PTPN23, AP1M2, KRT80, FANCI, DDX47, CLTC, CDC20, MELK, GCN1,
LSM6, AP2S1, NME1, PARP1, ELMO3, DDX6, SEC61A1, MOSPD2, LAMB4, ECT2, RAB23, HNRNPCL1, CORO1C, DOK1, KIF4A, SETX, CSNK2A1, CCT6A, WDR1, UBA52, SYNGR2, NOMO1, RAP1B, FUBP3, CCDC77,
PRKAG2, RPL5, GIPC1, RAB39A, HTATSF1, SHMT2, LRRFIP1, STAG1, STX17, LRPPRC, CHEK1, DGKK, POLR2H, SDCBP, HSPA1L, HGS, PRAF2, SDHA, NPM1, ATP5PO, PELP1, SEC23A, NUP50, DHX8, NCOR1,
AK2, VTA1, CAT, RAB3GAP1, TRUB1, BPNT1, HIRA, ITGAV, LGR5, CPSF1, TMEM109, EEA1, CFL2, THAP1, RUVBL1, EIF4H, RPS10, SCAMP3, PPP1CB, THEM6, DNAJA2, EXOC3, TPD52, CHCHD3, MDM2,
USO1, FANCD2, ACAP2, POLR1G, PHACTR4, TLN2, TENT4A, ANXA6, ZNF512B, BACH1, PLOD3, MAD1L1, CAND1, SNF8, CACYBP, NUMA1, RANBP17, IGF2R, GTF3C3, RBBP7, PLEKHG3, RANBP6, ITPR3, ACSM3, PTK2,
PTK2B, FOXK2, ATP6V1D, ALYREF, PABPC4, SLK, CDK3, NUDC, STXBP3, GLO1, CDC42EP1, EIF2B1, ARHGEF6, EPS15L1, AURKA, NONO, NDUFA2, KRT6C, ARHGEF7, H1-5, COMMD3, TEX10, NDC80, SNRPE, NIPSNAP2,
ANAPC1, POF1B, TUBA1B, U2AF1, TIA1, MOV10, VAMP8, IST1, RAB13, CD9, MCAM, TUBB, PLA2G4B, SCAMP2, TAF9, CUL3, COASY, HBE1, ACOT8, TANK, NACA, CARD10, ANXA9, PRPF19, QARS,
BUD13, MAP7D1, EIF3A, EIF5A, MRPS18B, SUZ12, RAPGEF4, AP1B1, MCM7, GIGYF2, SCRIB, VAV3, CENPV, UGDH, BRD8, YWHAG, VTN, SERPINB2, FRMPD3, RNF32-DT, RAB5B, AUH, STON2, IKBKE, ABCD3,
EPS8, ARHGDIB, AURKB, UBE2M, TRIP12, SERPINB3, EDC4, HAUS7, FAF1, PLEKHH1, ALDH1B1, PRPF38B, PCM1, AP3D1, SEPTIN14, EXOC4, SIGMAR1, NFKB1, CTNND1, HSP90AB1, ESYT1, STAU1, CTNNA1, CSNK2B, SHB,
ITSN2, TEC, GOLGA7, FMNL1, DDX39B, KRT2, PSMB4, NXF1, CILK1, GART, H2BC13, USH1C, CYFIP1, MAP1S, SUMO3, NCCRP1, SMARCA5, ALDOC, PSMA3, EIF5B, EIF3I, SRP9, TJP2, GNB1, KARS1,
PDCD7, CNBP, SSBP1, TENM3, DYNLL1, MLKL, PPID, RPS23, DDX42, CPNE3, MTA3, MCM3, EEFSEC, MAGED2, BTAF1, PIGK, FGD4, RBM15, SRPRB, EXOC6, TOP2B, MTA2, GEMIN5, METTL13, SMAD9,
SEH1L, CHMP5, SLC1A5, PRKCD, SMC4, SCP2, RPLP2, RFC5, GABARAPL2, SACM1L, YARS2, TUBA1C, HPRT1, TNFAIP2, SART1, ANKRD11, POLD3, FLG2, CNOT1, TAOK2, DECR1, FLII, ATXN2L, HMGB2, RPL35A,
PPL, TUBB6, PELO, ARL6IP1, ASPH, ERAL1, EXOSC9, MCM4, PSMA7, SNX2, VASP, MAP7, RAB18, TUBA4A, PSMC6, RPL23A, USP10, POLR2A, INPPL1, TBL1XR1, HBA2, UBXN1, SIRT7, ESD, PPP3CA,
ARPC4, PRP4K, EPB41L1, DDX3X, MSH6, RPL24, TRAPPC4, RPS6KA6, PAN2, COPG1, UBN1, COPG2, SARS1, CDKN2AIP, KLC1, MCM2, DCTN3, UPF2, BRIX1, SMU1, WDR11, IPCEF1, LARS1, UTP18, PKP1,
TRA2A, SF3B1, VPS25, RPS11, PKN2, KRAS, DGKQ, PABPC1, VAC14, HSP90AA1, DHX30, NOS2, DLST, LSM3, ZW10, SMC1A, HSPA5, PPP6R3, EIF3H, ATG5, NUP37, PAXIP1, PRPF39, TBC1D15, COG3,
FAM91A1, KRT78, SRSF9, EBNA1BP2, PDIA3, ITGA4, VDAC2, ZNF770, PPAN, CDK4, PRDX3, ACTR3, RPA1, GNL3, ALDOA, PGAM2, SUMO1, RNF130, FNBP1L, EIF3M, SUGP2, DDX56, PRDX1, HLA-A, H2AC4,
UBE2O, H2AC19, IPO7, PPP1R9B, CDCP1, XPOT, FECH, EHD4, SEC31B, RAB8A, PPP2R2B, DUT, LDHA, KRT17, HPSE, ALG3, BCAS2, GSK3A, SNRPF, VAV2, HP1BP3, EEF1E1, SEPTIN11, RHOT2, SERBP1,
CSNK1E, PUF60, RPL13A, ADD1, MGME1, DDX19B, TTK, RAP2B, RPS21, SPTA1, LARP4B, RRAS, CELF2, THRAP3, ASNS, RPS24, ITGA6, TUBG1, RAD21, SAV1, HNRNPH3, UQCRC1, LGMN, SCFD2, NUP93,
PSMC1, DDX18, DSC1, CARM1, MLEC, RPL27A, MAP2K4, BABAM1, SLC30A9, NDUFA5, COPS3, STARD5, TP53BP1, ANXA7, ABO, SYK, SCARB2, API5, ACOX1, CISD2, TUFM, AMPD1, NAA38, ANAPC2, CCM2L,
RPS6KB2, CLIC1, RANBP1, KIF1A, CRYBG1, RPS17, STX16, MAPK14, DDX41, H1-10, TANC2, SYNJ2BP, SLC7A1, TRMT1L, NAT10, CCNB1, CD46, PPIA, KRT5, MYH14, SKP1, CELF1, XRN2, RPL18, KLB,
EIF4A2, MRPL38, COPZ1, SEC24A, TTC9C, ZWILCH, PAN3, PLEK2, GALK1, MRPS11, RPS2, TNK2, PPP1R7, MRPL43, SEPTIN8, CAMK1D, ATP6V1A, COL17A1, SNRPB, CNPY3, SWAP70, WDR48, MRE11, PNPLA6, SEC24C,
ATP6AP2, HNRNPA3, CAD, IWS1, SNW1, SHROOM3, GABARAPL1, ERH, TXLNG, SEC24B, GNA14, STAT1, EHD1, SNRNP70, SFN, PCNA, HBG2, LIN7C, RCC1, SRSF5, PSMD11, TMEM214, RTCB, RPL38, ITGB1,
GATAD2A, VPS18, MSN, HUWE1, RRAS2, ATP5ME, NEDD4, TNIK, HADHA, POLR3C, SEPTIN10, HDAC6, DOCK6, SLC1A3, LUC7L2, RACGAP1, SRM, NIBAN2, RBM42, CHMP4B, SMCHD1, TM9SF1, AFG2A, PGAM5, EZR,
FCHO2, PSMD1, ECSIT, PDXK, SHOC2, RAD54L2, ARL2, ALDH9A1, SNAP23, GSTK1, CDC42BPB, ITGA5, FLNC, AKAP8, PDHB, TBC1D2B, STIP1, H2AX, RALB, EEF2, ANXA4, ARL8A, CSNK1D, ELOC, YME1L1,
MED12, PDCD4, SURF4, SNX12
